Organism: Caenorhabditis elegans
Source: WormEnrichr library RNAi Phenotypes WormBase 2018
Set type: genes associated with a phenotype

Genes (15):
- dre-1 (F-box domain-containing protein;F-box protein dre-1)
- lin-14 (Protein lin-14)
- lin-42 (PAS domain-containing protein;Period protein homolog lin-42)
- lin-41 (Protein lin-41)
- apl-1 (Amyloid-beta-like protein)
- daf-12 (Nuclear hormone receptor HR3;Nuclear hormone receptor family member daf-12)
- lin-28 (Protein lin-28)
- somi-1 (Zinc finger protein somi-1)
- rbm-28 (RRM domain-containing protein)
- puf-9 (PUM-HD domain-containing protein)
- lin-29 (C2H2-type domain-containing protein;Zinc finger transcription factor lin-29)
- skr-1 (Skp1-related protein)
- nhr-23 (Nuclear hormone receptor family member nhr-23)
- nhr-25 (Nuclear hormone receptor family member nhr-25)
- hbl-1 (C2H2-type domain-containing protein;Hunchback-like protein)

Gene set: precocious alae WBPhenotype:0000170
